Organism: Homo sapiens
Source: Gene Ontology annotations
Aspect: biological process
Evidence codes: IBA biological aspect of ancestor; IDA direct assay; IEA electronic annotation

Genes annotated directly (1):
- KARS1: involved in, IDA PMID:10952987; IDA PMID:23159739; IDA PMID:9278442; IEA; 1 more

GO term: lysyl-tRNA aminoacylation
The process of coupling lysine to lysyl-tRNA, catalyzed by lysyl-tRNA synthetase. The lysyl-tRNA synthetase is a class-II synthetase. The activated amino acid is transferred to the 3'-OH group of a lysine-accetping tRNA.
Identifier: GO:0006430
Parent terms: is a tRNA aminoacylation for protein translation
